microRNA set: fatty acid metabolic process
Species: Mus musculus
Database: miEAA, miRPathDB GO Biological process mature

microRNAs (5):
- mmu-miR-151-5p
- mmu-miR-1936
- mmu-miR-3074-2-3p
- mmu-miR-5110
- mmu-miR-697
